Organism: Mus musculus (genes given as human orthologs)
Source: Harmonizome dataset MPO Gene-Phenotype Associations
Set type: phenotype
Association: gene-phenotype associations from phenotyping studies of knockout mice
Measurement: association by various assays depending on phenotype

Genes (14):
APC, FOXA2, FOXH1, GDF3, HIRA, HTT, LDB1, LHX1, NODAL, OTX2, PLPP3, RAC1, TLN1, YAP1

Gene list: embryonic-extraembryonic boundary constriction
an invagination or pinching in the visceral endoderm that is centered at the boundary between embryonic and extra-embryonic regions of the developing embryo, often resulting in physical separation of embryonic and extraembryonic ectoderm (Mammalian Phenotype Ontology, MP_0012135)
Link: http://www.informatics.jax.org/searches/Phat.cgi?id=MP:0012135
